GO term: cytosol to endoplasmic reticulum transport
Species: Canis lupus familiaris
Database: Gene Ontology annotations
Description: The directed movement of substances from the cytosol to the endoplasmic reticulum of a cell.
Identifier: GO:0046967
Synonyms: cytosol to ER transport
Parent terms: is a intracellular transport; is a transmembrane transport
Child terms with annotated genes: calcium ion transport from cytosol to endoplasmic reticulum (1)
Aspect: biological process
Evidence codes: IEA electronic annotation

Genes annotated directly (1):
- TAP2 (transporter 2, ATP binding cassette subfamily B member): involved in, IEA

Further genes annotated to more specific terms (1):
- ATP2A2 (ATPase sarcoplasmic/endoplasmic reticulum Ca2+ transporting 2)
